hypogonadotropic hypogonadism 20 with or without anosmia
Homo sapiens, GenCC gene-disease validity submissions

Identifier: MONDO:0014106

Genes (1):
- FGF17 (fibroblast growth factor 17): strong (autosomal dominant, Labcorp Genetics (formerly Invitae)) PMID:23643382 PMID:29419413; strong (autosomal dominant, PanelApp Australia) PMID:23643382 PMID:31200363
